CLPX
Homo sapiens, Enrichr library BioPlex 2017

Set type: proteins that physically interact with the named protein or belong to its complex
Resource: http://bioplex.hms.harvard.edu/

Genes (14):
- ATPAF2 (ATP synthase mitochondrial F1 complex assembly factor 2)
- BTRC (beta-transducin repeat containing E3 ubiquitin protein ligase)
- CHCHD10 (coiled-coil-helix-coiled-coil-helix domain containing 10)
- CLEC3A (C-type lectin domain family 3 member A)
- ETFBKMT (electron transfer flavoprotein subunit beta lysine methyltransferase)
- EXD2 (exonuclease 3'-5' domain containing 2)
- FOXRED1 (FAD dependent oxidoreductase domain containing 1)
- GNS (glucosamine (N-acetyl)-6-sulfatase)
- NDEL1 (nudE neurodevelopment protein 1 like 1)
- NIT1 (nitrilase 1)
- SDHB (succinate dehydrogenase complex iron sulfur subunit B)
- THTPA (thiamine triphosphatase)
- TRIM43 (tripartite motif containing 43)
- TRMT1 (tRNA methyltransferase 1)
